# Immune cells, Breast

Organism: Homo sapiens
Source: singleCellBase
Tissue: Breast

Markers, PMID 32572199 (3):
HLA-B PABPC1 TAGLN2

Papers: Integrating spatial gene expression and breast tumour morphology via deep learning
